# Apraxia, Developmental Verbal

Organism: Homo sapiens
Source: DisGeNET, all sources
Class: Mental or Behavioral Dysfunction

Score 0.3 or more (2):
- FOXP2 (forkhead box P2)
- BCL11A (BCL11 transcription factor A)

Score 0.1 to 0.3 (1):
ZGRF1

Score below 0.1, mostly text-mined (77):
CSE1L, CTNND1, BCAR1, TMX2-CTNND1, CRP, MMP3, MMP12, FOXP1, SERPINA3, ALDH2, APOB, APOE, CASP1, CAV1, CD28, CD34, CTSC, CHI3L1, CHRNA4, CST3, CTNNB1, CYLD, ACE, EDN1, FASN,
FCGR3A, FCGR3B, GALT, HTC2, IL1B, IL6, CXCL8, CXCR2, IL18, KIT, KLK1, LCN2, LGALS1, LPA, LRP1, MMP2, MMP9, MTHFR, MYL2, MYLK, NDP, NOS3, NUCB2, PECAM1, PLXNA2,
PON1, PRKCI, PSD, CCL2, SHBG, TRBV20OR9-2, TIMP4, TNF, TP53, TXN, VCP, XDH, IL1R2, APLN, SELENBP1, MYL9, ERC1, POT1, CNTNAP2, B3GAT1, GAL, CCHCR1, NLRP3, MIR145, MIR383,
CCR2, LINC01672

UMLS: C0750927
